Organism: Mus musculus
Source: miEAA, GO Annotations indirect mature

microRNAs (17):
mmu-miR-3089-5p, mmu-miR-3085-3p, mmu-miR-129-1-3p, mmu-miR-3064-5p, mmu-miR-134-5p, mmu-miR-3087-3p, mmu-miR-7a-5p, mmu-miR-181a-5p, mmu-miR-340-5p, mmu-miR-27a-5p, mmu-miR-7b-5p, mmu-miR-380-3p, mmu-miR-1199-5p, mmu-miR-10a-3p, mmu-miR-129-2-3p, mmu-miR-1195, mmu-miR-9-5p

microRNA set: response to erythropoietin (GO:0036017)
